GO0070189 kynurenine metabolic process
Homo sapiens, miEAA, miRWalk GO mature

microRNAs (6):
- hsa-let-7b-5p
- hsa-miR-103a-3p
- hsa-miR-124-3p
- hsa-miR-16-5p
- hsa-miR-193b-3p
- hsa-miR-340-5p
